Transcription factor: ZNF182 (zinc finger protein 182)
Species: Homo sapiens
Database: DoRothEA, low-confidence levels D and E
Confidence scale: A (highest, curated) to E (lowest, predicted from motifs or co-expression)

Confidence E, positive mode of regulation (384):
ZNF347, R3HDM2, SLC35E2B, S100PBP, SKP2, TDRD6, POC5, ZNF675, ZNF180, ZNF701, TDRD3, SNX14, TRMT10B, ZNF862, ZNF783, ALG13, RBAK, PHF11, PABIR2, DNMT3B, TPCN1, ZNF674, CDK13, ZCCHC8, ZNF234,
SMAD4, ZNF404, ZNF630, PRR14L, SNRNP48, HPS4, ZNF354B, ZNF337, ZSCAN30, CAPS, ZFP14, CDK5RAP3, IFT20, NHLRC3, PMS1, SPEF2, RBMX2, DDX17, ZNF30, TTC17, ZNF354C, C8orf44, UBN2, ZBTB1, SPIN2A,
ZNF785, ZNF506, MBTD1, UBE3B, TNRC6A, C2CD5, ZNF616, DORIP1, EXOC1, ZNF12, NOL8, DZANK1, SLC35A1, RABL2A, DMTF1, ZNF302, SLF2, ZNF527, ACBD4, TIA1, MSS51, ZNF225, SPATA7, ZKSCAN1, ATXN3,
CLEC2D, KIAA0753, SCRN2, ZNF248, WDR27, PPOX, PARP6, ZNF419, SPIN3, ZNF284, GGA2, TMEM91, ZSWIM7, CEP43, CHKB-CPT1B, AGO4, CARD8, ZNF397, IFT80, ZNF665, ARL17A, FBXO48, PRPF39, DPH7, IKBKB,
ZNF253, EFHC1, ZKSCAN3, BRD8, COPS7B, N4BP2L2, NSUN6, TIAL1, ZNF761, ERCC3, ZFP62, ZNF383, ZNF517, ELMOD3, RNPC3, ZNF525, ZSCAN9, GOLGA8S, PJVK, HEXD, TAFAZZIN, LETMD1, SLC25A14, HEMK2, NMRK1,
ZBTB25, MITD1, ABTB1, TAF1C, ZNF638, PROX2, SASS6, NHLRC2, ZNF514, TASOR, ZNF83, ZNF618, FAM193B, ZNF75D, SH2B1, STX16, PPWD1, CNTRL, SLC27A1, NEIL1, ING4, ZMYM1, ACVR2B, CRYGS, RSRP1,
FAM149B1, ALKBH6, C14orf93, SCAI, POLG2, INTS6L, PNISR, DPY19L4, ZNF133, ZNF354A, BTN3A1, SWT1, FANCL, BIVM, SYCP2, ZNF558, ZNF211, CDAN1, LEAP2, USP40, CEP162, STARD3, ZNF607, RNF170, MPHOSPH8,
ZNF585A, LUC7L, RPAIN, ZNF605, KLC4, NBPF11, PCMTD1, ZBTB37, RBM6, LPXN, EDRF1, ZNF780A, ZNF775, CPOX, SLC38A9, CEPT1, THOC1, WDR59, MMS19, MANBA, ZNF43, POGZ, PCYOX1L, RWDD3, C12orf76,
PAN2, RNASEL, RABL2B, ZNF18, USP21, STK36, TTC31, SUPT7L, EIF2D, ANKRD49, ZNF836, TUBGCP6, PAXBP1, ZNF546, CCDC14, ZNF175, ZNF763, AP4B1, OSBPL7, GLCCI1, HELQ, ZNF823, LRRC37A3, BAZ2B, LIPT1,
MTRF1, TRAPPC2, PAN3, ECHDC2, CEP95, ZKSCAN7, FBXL4, MRE11, C1QTNF6, TMUB2, RBM48, AGK, ANGEL2, LRRC37B, VSIG10, ZNF251, SF3B1, PWWP2A, NPHP3, FAM111A, TCEANC, MKS1, ZNF431, SETD4, ATP6AP1L,
CSAD, ZNF227, ZBED5, GOPC, ZNF549, OSGEPL1, PTGR3, UHRF2, OFD1, MSANTD2, HINFP, ZNF76, SETDB2, GOLGA1, MFSD8, POLI, LUC7L3, ZNF518A, CCNL2, CFAP44, CAPN3, ZNF599, ZFP2, WASHC2C, KANSL3,
RBM5, HAUS3, FMR1, ANAPC4, ZNF7, ZNF235, MSL2, PCMTD2, HARS2, TMEM260, DCAF8, GATAD1, ALG10B, TTC21A, MTERF4, ZNF493, IFT172, PCGF3, NBPF12, USPL1, ZFP90, VAMP1, PPP1R3E, PRR3, CCDC39,
ZNF84, AHSA2P, YAE1, RBM26, COA1, INTU, ZNF776, ZNF606, BBS4, ZNF224, TTC13, ZBED8, ANKRA2, DUT, CATSPERE, ZNF471, CTPS2, ERMARD, ZNF717, ETAA1, MKNK1, RBM39, SETDB1, PIP4K2B, MTERF2,
TRA2A, COA5, CAPRIN2, BCLAF3, TMEM42, PROCA1, ZNF226, USP48, ORC4, PPIL3, RCOR3, KLHL3, HNRNPA1L2, RBM4B, ZNF875, MTFR1L, DHX58, ZNF169, EZH1, METTL17, CLK4, C10orf88, MED23, ZNF621, ING5,
COMMD3, NIT1, ZNF512, ZNF585B, CCDC66, GIGYF1, ANKZF1, ZMYM6, ZBTB26, KRABD4, C19orf44, PHYKPL, ZNF577, CEP295, SUPT20H, ZNF345, NAIP, TSC1, DFFB, WDR33, CRAMP1, ZNF550, STRADB, KMT5B, ERCC5,
NPRL2, CDC16, THYN1, CCDC191, THEM4, TRIM65, ZSCAN26, ATM, IP6K2
